Organism: Homo sapiens
Source: miEAA, GO Annotations indirect mature

microRNAs (47):
- hsa-miR-3682-5p
- hsa-miR-642a-5p
- hsa-miR-6128
- hsa-miR-6769b-3p
- hsa-miR-6890-3p
- hsa-miR-875-3p
- hsa-miR-22-3p
- hsa-miR-4485-5p
- hsa-miR-545-5p
- hsa-miR-548n
- hsa-miR-144-3p
- hsa-miR-326
- hsa-miR-1299
- hsa-miR-4284
- hsa-miR-5011-5p
- hsa-miR-4638-5p
- hsa-miR-4282
- hsa-miR-6764-3p
- hsa-miR-548at-5p
- hsa-miR-26b-5p
- hsa-miR-1307-3p
- hsa-miR-6778-3p
- hsa-miR-3183
- hsa-miR-139-5p
- hsa-miR-6741-3p
- hsa-miR-25-3p
- hsa-miR-548v
- hsa-miR-548t-5p
- hsa-miR-4469
- hsa-miR-6892-3p
- hsa-miR-3191-5p
- hsa-miR-6824-3p
- hsa-miR-190a-3p
- hsa-miR-1277-5p
- hsa-miR-330-5p
- hsa-miR-138-1-3p
- hsa-miR-6817-3p
- hsa-miR-4723-3p
- hsa-miR-545-3p
- hsa-miR-2276-5p
- hsa-miR-101-3p
- hsa-miR-7106-3p
- hsa-miR-518c-5p
- hsa-miR-4772-3p
- hsa-miR-548az-5p
- hsa-miR-7113-3p
- hsa-miR-1304-3p

microRNA set: peroxisome matrix targeting signal-1 binding (GO:0005052)
